MKN1
Homo sapiens, Harmonizome dataset CCLE Cell Line Gene Mutation Profiles

A immortal human stomach-derived cell line cell that has the characteristics: Potentially differentiatable to both direction of adenomatous and squamous epithelial cells. (Cell Line Ontology, CLO_0050804)

Set type: cell line
Association: gene-cell line associations by mutation of gene in cell line
Measurement: gene mutation by hybrid capture sequencing

Genes (82):
NCAM1 F12 ABL2 KALRN PIK3CA CARD10 CLTCL1 GRIA3 ATP8B1 BIRC6 FCRL4 HNF1A TRPS1 CREB3L2 PAX5 TIE1 ITPR2 HSP90AB1 ETV1 VEGFC EPHA6 MYO3A RAG1 BRIP1 ILK
TMEM123 PGR ALPK1 ADAM28 AURKC ADAMTS20 CNTN6 MCL1 FN1 NEK9 NPR1 AAK1 TEC RBM15 HOXC11 RBPJ PAK2 SMG1 GRK7 TNRC6B RPS6KA5 NRBP1 TRIM24 CEP43 NPM1
TRIB3 CDH2 TTN CNTRL AKAP12 PKN2 DST PRKDC PDZRN4 AKAP9 PSMA4 MAML3 FBXW7 TP63 ADGRG4 STK31 RPGRIP1 CXCL12 RECQL4 LRP1B MAP3K14 TP53 PPP1R3A NR1H2 MAP3K1
PDE4DIP CACNB2 FLI1 ALPK2 LATS2 PIK3C2G PI4K2B
